Organism: Homo sapiens
Source: Harmonizome dataset GO Biological Process Annotations
Set type: biological process
Association: gene-biological process associations from curated gene annotations
Measurement: association by literature curation

Genes (11):
- ENPP1 (ectonucleotide pyrophosphatase/phosphodiesterase 1)
- FGF23 (fibroblast growth factor 23)
- FGFR4 (fibroblast growth factor receptor 4)
- GCM2 (GCM transcription factor 2)
- NHERF1 (NHERF family PDZ scaffold protein 1)
- RNLS (renalase, FAD dependent amine oxidase)
- SFRP4 (secreted frizzled related protein 4)
- SLC34A1 (solute carrier family 34 member 1)
- SLC34A2 (solute carrier family 34 member 2)
- SLC34A3 (solute carrier family 34 member 3)
- TFAP2B (transcription factor AP-2 beta)

Set: trivalent inorganic anion homeostasis
Any process involved in the maintenance of an internal steady state of trivalent inorganic anions within an organism or cell. (Gene Ontology, GO_0072506)
Link: http://amigo.geneontology.org/amigo/term/GO:0072506
